# NADPH phosphatase activity (GO:0102757)

Organism: Mus musculus
Source: miEAA, GO Annotations indirect mature

microRNAs (1):
mmu-miR-122-5p
